Disease: syndromic X-linked intellectual disability 33
Species: Homo sapiens
Database: Rat Genome Database disease ontology annotations
Identifier: DOID:9007042
Synonyms: INTELLECTUAL DEVELOPMENTAL DISORDER, X-LINKED, SYNDROMIC 33; MRXS33; syndromic X-linked intellectual developmental disorder 33; Syndromic X-Linked Mental Retardation 33; TAF1-RELATED SYNDROMIC INTELLECTUAL DISABILITY
Parent terms: is a syndromic X-linked intellectual disability
Evidence codes: IAGP association of genotype and phenotype

Genes annotated directly (1):
- TAF1 (TATA-box binding protein associated factor 1): IAGP from ClinVar; IAGP from OMIM; IAGP from ClinVar PMID:17576681; 5 more
